Organism: Rattus norvegicus
Source: Reactome, Enrichment Map gene sets
Note: members projected from human orthologs

Genes (49):
- Stbd1 (starch binding domain 1)
- Lmnb1 (lamin B1)
- Rab7a (RAB7A, member RAS oncogene family)
- Rhod (ras homolog family member D)
- Rbm39 (RNA binding motif protein 39)
- Diaph3 (diaphanous-related formin 3)
- Plxnb1 (plexin B1)
- Arhgap12 (Rho GTPase activating protein 12)
- Arhgap32 (Rho GTPase activating protein 32)
- Arhgap26 (Rho GTPase activating protein 26)
- Lbr (lamin B receptor)
- Mcam (melanoma cell adhesion molecule)
- Filip1 (filamin A interacting protein 1)
- Pik3r2 (phosphoinositide-3-kinase regulatory subunit 2)
- Akap12 (A-kinase anchoring protein 12)
- Hint2 (histidine triad nucleotide binding protein 2)
- Slc4a7 (solute carrier family 4 member 7)
- Golga2 (golgin A2)
- Cpne8 (copine 8)
- Vrk2 (VRK serine/threonine kinase 2)
- Lman1 (lectin, mannose-binding, 1)
- Emd (emerin)
- Arhgap35 (Rho GTPase activating protein 35)
- Depdc1b (DEP domain containing 1B)
- Esyt1 (extended synaptotagmin 1)
- Actn1 (actinin, alpha 1)
- Cav1 (caveolin 1)
- Efhd2 (EF-hand domain family, member D2)
- Vangl1 (VANGL planar cell polarity protein 1)
- Ankfy1 (ankyrin repeat and FYVE domain containing 1)
- Pik3r1 (phosphoinositide-3-kinase regulatory subunit 1)
- Plxna1 (plexin A1)
- Diaph1 (diaphanous-related formin 1)
- Capzb (capping actin protein of muscle Z-line subunit beta)
- Vamp3 (vesicle-associated membrane protein 3)
- Mospd2 (motile sperm domain containing 2)
- Whamm (WASP homolog associated with actin, golgi membranes and microtubules)
- Arhgap21 (Rho GTPase activating protein 21)
- Tor1aip1 (torsin 1A interacting protein 1)
- Pak5 (p21 (RAC1) activated kinase 5)
- Add3 (adducin 3)
- Pgrmc2 (progesterone receptor membrane component 2)
- Vapb (VAMP associated protein B and C)
- Arhgap1 (Rho GTPase activating protein 1)
- Arhgap17 (Rho GTPase activating protein 17)
- Arhgap5 (Rho GTPase activating protein 5)
- Racgap1 (Rac GTPase-activating protein 1)
- Pak6 (p21 (RAC1) activated kinase 6)
- Steap3 (STEAP3 metalloreductase)

Pathway: RHOD GTPase cycle
Identifier: 10186907
